Centrinone
Homo sapiens, Probes & Drugs

Targets (8):
- AURKA (aurora kinase A): biochemical pActivity 6.97
- AURKB (aurora kinase B): biochemical pActivity 6.17
- AURKC (aurora kinase C): biochemical pActivity 6.31
- NTRK1 (neurotrophic receptor tyrosine kinase 1): biochemical pActivity 7.24
- PAK4 (p21 (RAC1) activated kinase 4): biochemical pActivity 6.78
- PLK4 (polo like kinase 4): biochemical pActivity 8.57
- PTK2 (protein tyrosine kinase 2): cellular pActivity 6.83
- TBK1 (TANK binding kinase 1): biochemical pActivity 5.97
